GABA B receptor activation
Homo sapiens, miEAA, miRPathDB Reactome mature

microRNAs (6):
hsa-miR-1287-5p hsa-miR-212-3p hsa-miR-331-3p hsa-miR-584-5p hsa-miR-6816-3p hsa-miR-8080
